TG(14:0/18:4(6Z,9Z,12Z,15Z)/18:4(6Z,9Z,12Z,15Z))
Homo sapiens, Harmonizome dataset HMDB Metabolites of Enzymes

Link: http://www.hmdb.ca/metabolites/HMDB42805
Set type: metabolite
Association: protein-metabolite associations by manual literature curation
Measurement: association by literature curation

Genes (34):
APOA1, APOA4, APOA5, APOB, APOC3, APOE, CD36, CEL, CES1, CETP, CPT1A, CPT1B, CPT2, DGAT1, DGAT2, LIPA, LIPC, LIPE, LIPF, LIPG, LPL, MGLL, MOGAT1, MOGAT2, MOGAT3,
MTTP, P4HB, PLB1, PNLIP, PNLIPRP1, PNLIPRP2, PNPLA3, PNPLA4, SLC27A1
